Organism: Homo sapiens
Source: DisGeNET, all sources
Class: Finding

Score 0.3 or more (13):
- HFE (homeostatic iron regulator)
- ACADVL (acyl-CoA dehydrogenase very long chain)
- AGL (amylo-alpha-1,6-glucosidase and 4-alpha-glucanotransferase)
- SLC25A4 (solute carrier family 25 member 4)
- ETFA (electron transfer flavoprotein subunit alpha)
- ETFB (electron transfer flavoprotein subunit beta)
- ETFDH (electron transfer flavoprotein dehydrogenase)
- FAH (fumarylacetoacetate hydrolase)
- GLA (galactosidase alpha)
- HADHA (hydroxyacyl-CoA dehydrogenase trifunctional multienzyme complex subunit alpha)
- HADHB (hydroxyacyl-CoA dehydrogenase trifunctional multienzyme complex subunit beta)
- MLYCD (malonyl-CoA decarboxylase)
- MYLK2 (myosin light chain kinase 2)

Score 0.1 to 0.3 (640):
AANAT ABO ACLY ACTB ADAR ADH1B GRK2 AP2A1 ALDH2 ALOX5 ANGPT1 APOE ART3 ATP1B3 ATP2A1 ATP5F1A ATR BBS1 BCL2 BMP6 BNIP3L ZFP36L2 PTTG1IP CASP10 RUNX1
CBFA2T3 CBFB CCND3 CD36 SCARB1 CDA CDC25B CDH1 CDK6 CHD2 LYST CLCN6 CCR3 CNR2 SLC31A2 CPS1 DYRK1A E2F2 E2F4 TYMP EPB41L2 EPHB4 ERG ESR2 ETV6
F2R FARSA FCER1G FECH FOXM1 FOXS1 FOXO1 FOXO3 FNTB FYB1 G6PD GCDH GMPR GPLD1 GPR19 GRB10 GTF2E2 GTF2H1 BRF1 GYG1 GYPA HBM HBE1 HBG2 HBZ
HK1 HMGB1 HNRNPAB HOXA9 HSF2 HSPA8 IGF2R IL1RN IL2RB FOXK2 ISG20 ITGAD ITPR2 JAK2 KCNN1 KIT KLRC2 KPNA1 AFF3 LBR LEPR LMO2 LMO7 LY75 SMAD6
SMAD7 MAX MCL1 MCM4 MDM2 MEF2C RAB8A MLLT1 AFF1 MN1 MPST ABCC1 MTHFR MTRR MUC4 MXI1 MYB MYH9 MYO1D NAP1L1 NEB NEO1 NFIX NOTCH1 PARN
CHMP1A PDE4B PEPD PIK3CA PIM1 PIK3R1 PLCB3 PLCL1 PLD1 PLS1 EXOSC9 POLR2A PPL PPP2R1B PRIM1 PRKAA1 PKN2 PSMA3 PSMB5 PTK2 PTPRC PVT1 RAB5C RAD51B MOK
RALGDS RAPSN RARB RASA2 RBMS1 RBMS2 RFC1 RGS7 RPA1 RPL5 RPS6KA1 RPS6KB2 RRM1 ATXN2 ITSN1 SIAH1 ST3GAL4 SKP2 SLC4A1 SLC6A4 SLC17A1 SOX5 SPTA1 STAT1 NEK4
AURKA TAF6 TAL1 TBX6 TCEA2 HNF1A TF TFDP1 TFDP2 TFR2 TFRC THRB TIE1 TK1 TLE1 TP53 TPM3 TST TYMS UBE2L3 UGCG USP4 USF2 USP1 ZAN
WNT9B ZKSCAN1 ZNF69 ZBTB16 ZNF217 TFEB BRD3 NCOA4 CSRP3 NPRL3 SLC7A5 TRRAP AXIN1 GFI1B H2AC6 H2BC4 CMAHP DYRK3 CUL4A PIK3R3 DDO CGGBP1 THOC5 HSD17B6 LAMTOR3
IRS2 EIF3F EIF4G3 GBF1 PABPC4 RAB11A RGS11 TNFRSF10B SUCLG2 SUCLA2 CDKL1 KSR1 KAT2B BSN MBD2 BTRC PDCD5 EXO1 AP4M1 SLC24A1 STK17A NREP LONP1 HOMER3 MED20
TBPL1 SH3PXD2A PPP6R2 RAB11FIP3 USP34 SETD1A SUSD6 SERTAD2 URB2 ZEB2 CEP350 TRIM66 TBC1D4 FIG4 TMCC2 OXSR1 SLC23A2 SLC12A6 SCO2 SH2B3 CHAF1A RCL1 DDX39A DENND4A IKZF1
DLC1 PIBF1 ZNHIT1 UBE2E3 ANP32B MRPL28 SCGN SLCO1B1 AP4B1 SLC12A7 STAG3 NUP50 HBS1L SLC17A3 FRS3 ALDH1L1 ME3 RAB10 C11orf58 CLP1 SLC27A5 RBPMS SLC35D2 TRIM31 HNRNPUL1
PRDM7 KAT7 BAZ1A AKAP13 TMC6 PDAP1 XRN2 ZNF652 PPP6R1 MLXIP ZBTB1 SBNO2 ELL2 MAST1 MYO16 XPO7 RRP1B PPRC1 TNRC6B NFASC ANKLE2 NUP205 ATP11B SYNE2 PLCL2
ATP11A ANKRD12 ATMIN CUX2 DNAJC13 LINC01565 ABCA6 PPP1R15A POLA2 ZKSCAN5 FBXO7 TNFAIP8 TMT1A DCAF12 USP49 TRIM58 RTTN GEMIN5 LRIG1 UPF2 UBXN7 AUTS2 LSM14A WIPI2 CNPPD1
NPHP3 PPA2 FOXP1 INTU NDOR1 AGO2 ZNF638 BZW2 CNIH4 TBK1 C11orf21 HOOK2 ALG6 TBX21 SLC40A1 HEBP1 ASB3 MYO15A GP6 GLRX5 KLF3 GMPR2 SLC25A37 ZBTB7A UBR5
CRLF3 EVL HACD3 CTDSPL2 TMEM14C HDAC7 TRIM33 NOP58 RTEL1 BCL11A ZFYVE1 CSNK1G1 ANLN ATAD2B MIEF1 SMOX FAM193B UGT2B29P CNNM2 AHI1 WBP1L TENT5C DPP8 RNF43 CDKAL1
FOCAD BANP FAM174C WIPI1 SPATA6L CEP192 RFWD3 RPRD1A BBS7 ASXL2 ZNF654 LRRC36 ACOXL ABCF3 SLC30A10 SOX6 BMP2K CARMIL1 INTS8 NPLOC4 PACS1 LUC7L FAM222B DHX32 EXOC2
PCID2 ADAP2 GNG12 BCCIP DPYSL5 SLC12A9 YAE1 RSRP1 PARP11 LPAR5 RGL3 RNPEPL1 RTN4 FAM219B SLC45A4 LYRM2 SENP7 GATAD2B PPM1H ZNF490 CC2D2A ZFAT FBRSL1 BEND3 EPG5
HAMP OVOL2 SCAF1 PGAP6 BACH2 ATG101 EEFSEC SLC22A23 THADA CHTF18 PCIF1 PRDM16 SMOC1 ZMAT3 SUSD1 MOSPD3 ANAPC1 RUSF1 FNDC3B RMND5A DEPTOR NIBAN2 NBEAL1 PVRIG METTL16
FTO RETREG2 RNASEH2B KLF3-AS1 TOP6BL TBL1XR1 KCTD17 GGNBP2 PRR5L MORN1 ZNF767P STN1 C10orf88 MAP3K19 CCDC33 CENPT TMEM134 CPEB4 PNPLA3 TRAF3IP3 NDFIP1 ILKAP INTS14 FAM117A ITM2C
TRAPPC9 KLF16 FAM234A BRIP1 WDR83 CHLSN MEGF11 KIRREL3 HDGFL2 UNC119B PARP10 UTP4 VCF1 MPND TOX2 NAV2 MACIR TICRR ERI1 NUP210L YTHDC1 MIDEAS LIN52 EXOC3L4 MTDH
PXYLP1 SPECC1 MGME1 CCDC102A ZNF101 H2AZ2 STX1B NLRP3 KLHL29 TM4SF19 SLC16A10 CPNE4 CCDC26 NEK7 ZBTB46 NOL4L MIPOL1 ARMH4 PRR35 SLC47A2 ARK2N CCBE1 NOL4L-DT HORMAD2 ERFE
CATSPERT LRRC34 PAQR3 LINC01010 VPS13B C11orf65 ZFPM1 TMPRSS6 ANKRD24 WDR90 SPAG17 APOBEC3A SPRED2 USF3 MARCHF8 TMEM72-AS1 CCDC162P AK9 DEFB119 ZBTB38 CERS6 RALGAPA1 EHBP1L1 ZDHHC24 MEIOB
SYCE2 STEAP1B ZMIZ1-AS1 KANSL1 EOGT LINC01091 KIF4B CEP57L1 PPIL6 IHO1 SLC10A6 CASTOR3P DNAJB13 TEX9 LINC-PINT PSMA3-AS1 DIPK1A LINC01122 CASC15 KPNA7 SLC22A20P EIF2AK4 CATSPER2P1 SUZ12P1 CARINH
MIR4435-2HG SYCE3 THRB-AS1 FAM227A GSTA12P LITATS1 PLIN4 ZSCAN16-AS1 INHCAP RPL12P19 AHI1-DT FILNC1 LINC00426 TIMM23 WASHC2FP STARD4-AS1 TSPOAP1-AS1 LINC01569 RAB11B-AS1 GMDS-DT LY75-CD302 BLOC1S5-TXNDC5 CHURC1-FNTB NPHP3-ACAD11 RTEL1-TNFRSF6B
TM4SF19-DYNLT2B LINC00562 HOXA10-AS LINC01475 LINC01478 CT69 ZBTB46-AS1 LINC01517 MEF2C-AS1 PABPC4-AS1 HORMAD2-AS1 LINC01221 SOCAR CSRP3-AS1 MYOCOS

Disease: Finding of Mean Corpuscular Hemoglobin
UMLS: C1261502
